GO term: protein-containing complex stabilizing activity
Species: Danio rerio
Database: Gene Ontology annotations
Description: A molecular function that involves direct binding to one of the subunits of a protein-containing complex, thus preventing an interaction with a factor that would promote dissociation of the complex.
Identifier: GO:0140777
Parent terms: is a molecular_function
Child terms with annotated genes: microtubule stabilizing activity (1)
Aspect: molecular function
Evidence codes: IBA biological aspect of ancestor; ISS sequence or structural similarity

Genes annotated directly (1):
- atpaf1 (ATP synthase mitochondrial F1 complex assembly factor 1): enables, ISS; IBA

Further genes annotated to more specific terms (1):
map2
